# deep plantar creases

Organism: Homo sapiens
Source: Harmonizome dataset HPO Gene-Disease Associations
Set type: phenotype
Association: gene-phenotype associations by mapping disease genes to disease phenotypes
Measurement: association by data aggregation

The presence of unusually deep creases (ridges/wrinkles) on the skin of sole of foot. (Human Phenotype Ontology, HP_0001869)

Genes (7):
HRAS KCNJ8 ABCC9 CREBBP ERCC6 ASXL1 AIP

Link: http://compbio.charite.de/hpoweb/showterm?id=HP:0001869
